Gene list: RLI1
Species: Saccharomyces cerevisiae
Database: YeastEnrichr library GO Biological Process 2018
Set type: genes annotated to a Gene Ontology biological process

Genes (39):
AFG2, GSP1, RPS26A, NOC4, MAK16, NEW1, RPL7A, PIH1, NOB1, RLP7, RPS26B, GSP2, FUN12, NOP53, TOR2, RRP14, KRE33, RRP12, NOP56, NOC2, NOC3, ESF1, RPL34B, DBP2, RPL34A,
RAT1, YTM1, MAK11, RPL7B, MAK5, TOR1, SYO1, HRR25, DHR2, MTG1, NSR1, NGL2, SSD1, RRP17
